microtubule minus-end binding
Rattus norvegicus, Gene Ontology annotations

Binding to the minus end of a microtubule.

Identifier: GO:0051011
Parent terms: is a microtubule binding
Aspect: molecular function
Evidence codes: IBA biological aspect of ancestor; IEA electronic annotation; ISO sequence orthology; ISS sequence or structural similarity

Genes annotated directly (9):
- Kansl3 (KAT8 regulatory NSL complex subunit 3): enables, ISS; ISO
- Camsap3 (calmodulin regulated spectrin-associated protein family, member 3): enables, IEA; ISO
- Numa1 (nuclear mitotic apparatus protein 1): enables, IBA; IEA; ISO
- Camsap2 (calmodulin regulated spectrin-associated protein family, member 2): enables, IBA; IEA; ISO
- Haus7 (HAUS augmin-like complex, subunit 7): enables, IBA
- Macf1 (microtubule-actin crosslinking factor 1): enables, ISS; ISO
- Nin (ninein): enables, ISO
- Haus4 (HAUS augmin-like complex, subunit 4): enables, IBA
- Camsap1 (calmodulin regulated spectrin-associated protein 1): enables, ISS; IBA; IEA; ISO

Genes annotated directly: contributes to, IBA (4):
Tubgcp5, Tubgcp3, Tubgcp4, Tubgcp6

Shown not to apply (1):
- Cep290 (centrosomal protein 290): enables, ISO
